Organism: Macaca mulatta
Source: Gene Ontology annotations
Aspect: molecular function
Evidence codes: IBA biological aspect of ancestor; IEA electronic annotation

Genes annotated directly (2):
- SLC35B2 (solute carrier family 35 member B2): enables, IBA; IEA
- SLC35B3 (solute carrier family 35 member B3): enables, IBA; IEA

GO term: 3'-phosphoadenosine 5'-phosphosulfate transmembrane transporter activity
Enables the transfer of 3'-phosphoadenosine 5'-phosphosulfate, a naturally occurring mixed anhydride synthesized from adenosine 5'-phosphosulfate, from one side of a membrane to the other.
Identifier: GO:0046964
Synonyms: 3'-phosphoadenosine 5'-phosphosulphate transporter activity; adenosine 3'-phosphate 5'-phosphosulfate transmembrane transporter activity; PAPS transporter activity
Parent terms: is a adenine nucleotide transmembrane transporter activity; is a purine ribonucleotide transmembrane transporter activity; is a sulfur compound transmembrane transporter activity
